# respiratory epithelium cell

Organism: Homo sapiens
Source: Harmonizome dataset TISSUES Text-mining Tissue Protein Expression Evidence Scores
Set type: tissue
Association: protein-tissue associations from automated text-mining of biomedical literature
Measurement: association by text-mining

Genes (434):
CFTR, MUC5B, CXCL8, TSLP, CLCA1, EGFR, TLR3, IL1B, CXCL10, SCGB1A1, TNF, HBE1, STAT6, TLR2, ICAM1, F2RL1, NFKBIA, CSF2, FOXJ1, ELANE, TLR5, CLCA4, TLR4, DEFB4A, IL13,
CCL11, CLCA2, RIGI, STAT1, DUOX1, PHF13, TGFB1, NHERF1, TJP1, MUC2, CCL20, CDH1, MAVS, ARCN1, AREG, CCL5, USP10, IRF3, KCNN4, ADAM17, JUN, SCGB3A2, IPO13, DNAAF5, SPDEF,
IL6, ADRB2, PRSS8, SPRR1B, P2RY2, SFTPC, IL36G, OCLN, CCL2, DNAAF11, CCR3, SMPD3, CCL26, IRF1, NECTIN4, FN1, CCL17, CCL13, MMP9, CAMP, MUC1, MYD88, STAT2, CREB1, DUOX2,
MARCKS, DHX29, IL4, IL9, PTGS2, HBEGF, CCL24, ORMDL3, DRC2, CXCL9, KNG1, DECR1, ORMDL2, CXCL1, IKBKB, RELA, MUC4, AKT1, BPIFA1, EZR, SLPI, MMP7, MME, NR3C1, SFTPB,
GLB1, RPS6KA1, IRF7, AQP5, CASP3, IFNL1, KCNK1, EPB41L4B, CXCL11, DPCD, TLR1, TLR9, RPS6KA5, IFNL2, ANO1, CAT, MAPK3, BPIFB1, ORMDL1, DEFB106A, TUBG2, HSH2D, CSMD3, MAPK8, IL5,
GOPC, SOD2, COMMD1, FOXA3, FOXA2, KCNS3, IL1A, KAT5, ITGB4, CXCL5, FPR2, ADCY2, NOD1, PTAFR, IVNS1ABP, CHRNA4, TMPRSS11D, SLC26A9, KCNK5, MUC16, CD4, HMOX1, SGK1, DAB2, KRT18,
ANO6, ZNF33A, IL36R, IL32, TNFRSF1A, EDN1, KCNK7, IL16, CPA4, CCL3, TP53, TMPRSS2, TOLLIP, DUOXA2, TRAF6, CHIA, CXCR3, KCNK6, SGPP2, SRC, PRSS22, KCNQ1, ATP6V1D, CXCL2, P2RY6,
TIMP1, DNAJC5, TOM1, MAPK15, ALOX15, TSC22D3, NKX2-1, MMP1, ITGB8, AQP3, LAMP1, TICAM1, NR1I2, PANX3, SCNN1A, CPA3, SLC35D2, SCGB3A1, MAPK14, PDE4A, KRT14, PLA2G1B, RGS2, DEFB1, VAMP8,
ACTG1, SPC24, CRISPLD2, NME1, DEFB104B, PTGER4, LPO, TAC1, IKBKE, GLRX, NOS2, PTGS1, RACK1, PANX1, MMP2, NOX1, GRID1, PLA2G4A, PDCD1LG2, ADAM33, DRC4, ACTB, KCNMB4, SCNN1B, CD86,
CANX, KCNQ5, SMAD3, SLC4A2, CLDN1, LTF, TXN, CLDN7, CBL, DNAH8, CLCN3, GPR32, TERT, PPARG, ITGB6, PARP1, IFRD1, SOD3, ALB, TNFAIP3, SEPTIN2, KRT13, SYK, DGKI, SIGIRR,
CHRM3, MIR346, TNC, FGF7, BEST1, SFTPD, S100A8, TUBB1, TRPV1, ANXA5, CALCA, TSPO, TLR7, ACE2, MMP12, ADCY10, PLAU, PIGR, SERPINB9, KCNE3, JAK2, VEGFA, MYO1D, HTR6, RAC3,
RNASEH2A, CCL8, KCNK13, CDKN1A, RAC1, PSMC4, PTPN11, ITLN2, LYZ, HSPA4, LRRC26, CHI3L1, HTR1E, SLC11A2, CARD10, STAT3, LMTK2, TLR10, ELAVL1, KRT5, MT1X, TRPV4, PROS2P, AKR1B1, MMP14,
ART1, LY96, SPEF2, SERPINE1, MUC7, ITGB7, DAP3, TREM1, HDAC2, DEFB106B, BMP4, RAB11A, CXADR, KCNMA1, BEST4, PTPN3, MIR215, PRDX1, EHF, ISG15, RNASE3, CYP1A1, IRF9, VCAM1, FABP5,
NPAS3, MAP1LC3B, AHSA1, CD46, SP1, FOS, SEPTIN8, NFKBIB, MPO, TF, NPS, MIR148B, AQP4, NRAS, PTGDS, PIK3C2B, BAX, GZMB, CASP8, JAK1, TLR6, TGFB2, BRD4, FKBP8, SNRPD2,
ADRB1, PTGES, HRAS, JAK3, FURIN, BIRC3, NOD2, ITGA9, VIPR1, NRP1, PIK3CA, NEIL2, TFF2, TCF7L1, FTL, LYNX1, SOCS3, CCL22, CKAP4, IFNB1, CASP9, MUC20, FTH1, SLC26A4, PDS5B,
PGM3, CH25H, LTA4H, CAMK2B, ARG1, HRH1, PGLYRP1, H4C2, H4C9, H4C5, H4C1, H4C3, H4C12, H4C11, H4C8, H4C4, H4C6, H4C14, H4C15, H4C13, H4C16, ZHX2, MUCL1, SERPINE2, PDC,
PTEN, SLC7A2, SLAMF1, TUBA1B, STIM1, EIF2AK3, ELF3, RSAD2, RNF4, ADORA1, CNGA1, SERPINA1, NLRP3, NFE2L2, ITPR3, CARD17P, GJA1, CXCL3, PTPRD, BCKDHB, KCNK2, DNTT, PTPN12, KRAS, IL17A,
RAB3IL1, BRD3, IGF1, DNAI1, CAV1, KCNN1, ITGB2, KEAP1, SMAD7
